TG(18:3(6Z,9Z,12Z)/20:2n6/20:2n6)
Homo sapiens, Harmonizome dataset HMDB Metabolites of Enzymes

Link: http://www.hmdb.ca/metabolites/HMDB53084
Set type: metabolite
Association: protein-metabolite associations by manual literature curation
Measurement: association by literature curation

Genes (34):
APOB PNPLA4 PNLIP CD36 PLB1 APOC3 CEL LIPF LPL APOA1 P4HB PNPLA3 LIPC MOGAT3 DGAT2 CES1 LIPE MOGAT2 APOA5 DGAT1 CPT1A APOE CETP LIPG MOGAT1
CPT1B MGLL CPT2 APOA4 PNLIPRP1 PNLIPRP2 LIPA MTTP SLC27A1
